TBX2 (T-box transcription factor 2)
Homo sapiens, ChEA3 tissue library, other lower GI

Content: genes co-expressed with the factor in samples of this tissue

Co-expressed genes (300):
LAMC3 PTH1R RAB3IL1 IGFBP2 SLC2A8 HAND2 CPXM1 EBF4 NFATC4 HOXA10 SMARCD3 ISLR PCED1A BMP1 DTX1 P3H3 PHLDB1 WNT4 AP2A1 EFS STRA6 NDN SULF2 EFEMP2 OLFML3
SERPINF1 SLC24A3 RFTN1 NRXN2 MARVELD1 STMN3 CHRD C1R IFFO1 APCDD1 MAGED4B OAF MXD4 PLPP1 RAB34 TAFA5 RARG EVA1B MFGE8 SLC26A10P BRF2 C1QTNF1 SERPINH1 BIN1 NUMBL
PCDHGC3 APOE WDR86 PCBP4 OBSL1 MYC NAB2 PTMS HIC1 SAMD11 ECM1 APOD BOK NXN CARD9 ADISSP EMP3 OSBPL5 SEPTIN5 RAMP1 PLAC9 PALM GYPC PPP1R14A CTSF
OSR2 SDK1 CMTM3 PLPP3 CNTROB CENPO RBP1 GPSM1 CDK4 FBLN2 NR2F1 GNL1 NLGN2 SMARCB1 TSPAN9 FAM53B RTL5 NOTCH3 SYNGR1 MAPK12 TRIP6 TGFB1I1 SMO MEIS3 OLFML2B
CD248 TUBG2 ANKRD13B PLXND1 ADAMTS7 GPC1 SRRM3 CDIP1 COPZ2 EPHB6 KCTD17 PLCD1 TMEM198B THY1 TEAD2 SLC4A3 CPZ ADRA2C APEX1 CYP21A2 AHDC1 IMPDH2 NES RASSF1 HSPA12B
PTK7 PDLIM4 PDE4A GPX7 MMP17 PTN LINC02572 APBB1 CALHM2 CAMKK1 NSMF C1QTNF5 CLEC11A SNX21 RARRES2 ADAMTSL4 LY6E CACNA1G HOXA11 CCDC85B HPSE2 FXYD1 COX7A1 ZNF580 GP1BB
PRMT1 RASL12 F10 CD81 DTX3 C1QTNF6 AP2M1 CDKN2C SLC27A3 AEBP1 B4GALNT4 TMEM256-PLSCR3 CDC42EP4 SIX5 IP6K2 KLHL22 FBXO17 GLIPR2 LRP3 SNHG32 RPL10 P4HA2 ADCY3 KIF26A AHCY
LRPAP1 DCTN1 MXRA8 FOXL2 RPS8 TMEM59L FGD1 PLEKHA4 PCOLCE DLG4 PEMT FHOD1 SYDE1 TSPAN4 TOP1MT DCTD TRO KCNAB3 DPP6 FKBP11 PLOD1 RPL12 IFI27L2 RTL8C PNMA6A
ABCC8 POLD2 ADAMTS10 TCEAL4 ATP1B2 RTN2 PHETA2 ZCCHC24 PDLIM2 ITGB1BP1 MAGED2 DAXX EFNB3 NRM FNDC4 FABP5 PMEPA1 ZNF703 CAMK1 PLEKHG5 FZD2 CPNE1 CRMP1 TCEA2 TBKBP1
MAP7D3 ZYX ZBTB46 EFHD1 PLEKHG3 ST6GALNAC4 CORO2B NAT14 SELENOM RP11-231P20.6 HAAO IL15RA ACVRL1 CNPY4 LOXL3 FBLN7 LIMD2 CUEDC2 OLFM2 DBN1 ENG GDPD5 SSBP4 LINGO1 GLI1
EGLN2 FBLIM1 SMPD4 NT5C3B VPS16 FAH PPP5C NKD2 DDAH2 FKBP7 A1BG CAVIN3 GSTM5 CACNB3 SRM SEC61B TNPO2 HOXD11 TUBB3 ARID5A FAM20A WDR46 CILP ARHGEF17 RIC8A
ESPNL CZIB ACTR1B EEFSEC TMEM204 LTBP4 GNB3 SNAP47 CENPT SOX12 MARCKSL1 ADAM33 CLEC3B RPS18 SMOC2 NRBP1 USP11 CCDC28B NT5DC2 MYBBP1A COXFA4L2 CYP11A1 KCNK4 CHST14 LRRC8A
